UDP-N-acetylgalactosamine metabolic process
Gallus gallus, Gene Ontology annotations

The chemical reactions and pathways involving UDP-N-acetylgalactosamine, a substance composed of N-acetylgalactosamine, a common structural unit of oligosaccharides, in glycosidic linkage with uridine diphosphate.

Identifier: GO:0019276
Synonyms: UDP-N-acetylgalactosamine metabolism
Parent terms: is a amino sugar metabolic process; is a nucleotide-sugar metabolic process
Aspect: biological process
Evidence codes: IEA electronic annotation

Genes annotated directly (2):
- EXTL2 (exostosin like glycosyltransferase 2): involved in, IEA
- CSGALNACT1 (chondroitin sulfate N-acetylgalactosaminyltransferase 1): involved in, IEA
